# glycolysis pathway

Organism: Mus musculus
Source: Rat Genome Database Pathway Ontology annotations
Evidence codes: IEA electronic annotation; ISO sequence orthology; TAS traceable author statement

The glycolytic pathway converts the six-carbon glucose to two three-carbon pyruvate molecules. The ten reactions of glycolysis can be subdivided into an energy-consuming 'stage I' and an energy-generating 'stage II'. The net energy yield is two molecules of ATP. Pyruvate can be further oxidized via the citrate cycle, converted to lactose under anaerobic conditions or back to glucose via gluconeogenesis.

Genes annotated directly (21):
- Pfkfb1 (6-phosphofructo-2-kinase/fructose-2,6-biphosphatase 1): TAS PMID:15170386
- Pfkm (phosphofructokinase, muscle): IEA from KEGG; ISO from SMPDB; ISO PMID:2931076
- Aldob (aldolase B, fructose-bisphosphate): IEA from KEGG; ISO PMID:5251864
- Aldoa (aldolase A, fructose-bisphosphate): IEA from KEGG; ISO from SMPDB; ISO PMID:5251864
- Pkm (pyruvate kinase, muscle): ISO PMID:4273555
- Pfkl (phosphofructokinase, liver, B-type): IEA from KEGG; ISO PMID:2931076; ISO PMID:4273555; 1 more
- Pfkfb4 (6-phosphofructo-2-kinase/fructose-2,6-biphosphatase 4): ISO PMID:15170386
- Slc2a2 (solute carrier family 2 (facilitated glucose transporter), member 2): ISO from SMPDB
- Pfkfb2 (6-phosphofructo-2-kinase/fructose-2,6-biphosphatase 2): TAS PMID:15170386
- Gck (glucokinase): IEA from KEGG; ISO PMID:4273555; ISO PMID:4353083; 1 more
- Pfkfb3 (6-phosphofructo-2-kinase/fructose-2,6-biphosphatase 3): ISO PMID:15170386
- Pgam1 (phosphoglycerate mutase 1): IEA from KEGG; ISO from SMPDB; ISO PMID:18092946
- Hk2 (hexokinase 2): IEA from KEGG; ISO from SMPDB; ISO PMID:9540816
- Hk1 (hexokinase 1): IEA from KEGG; ISO PMID:4353083; ISO PMID:9540816
- Pklr (pyruvate kinase liver and red blood cell): IEA from KEGG; ISO from SMPDB; ISO PMID:4273555; 1 more
- Pgam2 (phosphoglycerate mutase 2): IEA from KEGG; ISO from SMPDB; ISO PMID:18092946
- Eno1 (enolase 1, alpha non-neuron): IEA from KEGG; ISO from SMPDB; ISO PMID:18560153
- Pgk1 (phosphoglycerate kinase 1): IEA from KEGG; ISO PMID:3091090; ISO PMID:6405813
- Pfkp (phosphofructokinase, platelet): IEA from KEGG; ISO PMID:2931076
- Pank1 (pantothenate kinase 1): ISO from SMPDB
- Hk3 (hexokinase 3): IEA from KEGG; ISO PMID:9540816

Genes annotated directly: IEA from KEGG (40):
Pck2 Pgk2 Ldhc Pdha2 Aldh1a1 Aldh1b1 Gapdhs Aldh2 Aldh3b1 Adh4 Pdha1 Fbp1 Eno1b Acss1 Acss2 Pdhb Dld Ldha Aldh7a1 Hkdc1 Eno2 Fbp2 Aldoc Aldh3b3 Pck1
Adh1 Ldhb Pgm2 Adh5 Dlat Adpgk Pgm1 Aldh3a2 Aldh1a3 Aldh9a1 Ldhal6b Ldhb-ps Adh7 Aldh3a1 Eno3

Genes annotated directly: IEA from KEGG; ISO from SMPDB (6):
Bpgm, G6pc1, Galm, Gapdh, Gpi1, Tpi1

Identifier: PW:0000640
Parent terms: is a glycolysis/gluconeogenesis pathway; is a glucose oxidation pathway
